# GSK907232A

Organism: Homo sapiens
Source: Probes & Drugs

Targets (6):
- MAP3K1 (mitogen-activated protein kinase kinase kinase 1): inhibitor; biochemical pActivity 7.09
- CYP3A4 (cytochrome P450 family 3 subfamily A member 4): biochemical pActivity 5.46
- SLK (STE20 like kinase): inhibitor; biochemical pActivity 5.88
- PLK1 (polo like kinase 1): inhibitor; biochemical pActivity 7.27
- STK10 (serine/threonine kinase 10): inhibitor; biochemical pActivity 6.27
- CYP2C9 (cytochrome P450 family 2 subfamily C member 9): biochemical pActivity 5.77
